Organism: Mus musculus
Source: Rat Genome Database disease ontology annotations
Evidence codes: IAGP association of genotype and phenotype; ISO sequence orthology

Genes annotated directly (2):
- Sptan1 (spectrin alpha, non-erythrocytic 1): ISO from ClinVar PMID:25741868
- Zdhhc9 (zinc finger, DHHC domain containing 9): IAGP from MouseDO; ISO from OMIM; ISO from ClinVar PMID:16199547

Disease: syndromic X-linked intellectual disability Raymond type
A syndromic X-linked intellectual disability characterized by intellectual disability and marfanoid habitus that has material basis in mutation in the ZDHHC9 gene on chromosome Xq26.1.
Identifier: DOID:0060824
Synonyms: MRXSR; syndromic X-linked mental retardation, Raymond type; syndromic X-linked mental retardation, Zdhhc9-related; X-linked syndromic intellectual developmental disorder Raymond type
Parent terms: is a syndromic X-linked intellectual disability
